glycogen storage disease Ib
Danio rerio, Alliance of Genome Resources disease annotations

A glycogen storage disease I that has material basis in homozygous or compound heterozygous mutation in the G6PT1 gene (SLC37A4), which encodes glucose-6-phosphate translocase, on chromosome 11q23.

Identifier: DOID:0081330
Synonyms: glucose-6-phosphate transport defect; glycogen storage disease type IB; GSD1B; GSD Ib
Parent terms: is a autosomal recessive disease; is a glycogen storage disease I
Evidence codes: IEA electronic annotation

Associated genes (2):
- slc37a4b (solute carrier family 37 member 4b): implicated via orthology, IEA based on SLC37A4 (Hsa), Slc37a4 (Mmu)
- slc37a4a (solute carrier family 37 member 4a): implicated via orthology, IEA based on SLC37A4 (Hsa), Slc37a4 (Mmu)
